PMC3096978__F4
Homo sapiens, Harmonizome dataset PFOCR Pathway Figure Associations 2023

Functional network connections between HRneg/Tneg signature genes (Pathway Figure Optical Character Recognition, )

Study: PMC3096978
Link: https://pfocr.wikipathways.org/figures/PMC3096978__F4.html
Set type: pathway

Genes (18):
- ACTA1 (actin alpha 1, skeletal muscle)
- AKT1 (AKT serine/threonine kinase 1)
- CCL3 (C-C motif chemokine ligand 3)
- CCR7 (C-C motif chemokine receptor 7)
- CLIC5 (CLIC family member 5)
- CXCL13 (C-X-C motif chemokine ligand 13)
- EEF1G (eukaryotic translation elongation factor 1 gamma)
- EXOC7 (exocyst complex component 7)
- FN1 (fibronectin 1)
- HAPLN1 (hyaluronan and proteoglycan link protein 1)
- IFNG (interferon gamma)
- MAPK1 (mitogen-activated protein kinase 1)
- MAPK11 (mitogen-activated protein kinase 11)
- RGS4 (regulator of G protein signaling 4)
- RPS28 (ribosomal protein S28)
- SP1 (Sp1 transcription factor)
- STAT3 (signal transducer and activator of transcription 3)
- TNF (tumor necrosis factor)
